# carnitine palmitoyltransferase I deficiency

Organism: Homo sapiens
Source: DISEASES (Jensen lab), knowledge channel; confidence from 1 to 5

A lipid metabolism disorder that is characterized by impaired mitochondrial oxidation of long chain fatty acids in the liver and kidneys resulting in episodes of illness- or fasting-induced hypoketotic hypoglycemia, and has material basis in autosomal recessive inheritance of homozygous or compound heterozygous mutation in the carnitine palmitoyltransferase 1A gene (CPT1A) on chromosome 11q13.

Genes annotated directly (1):
- CPT1A (carnitine palmitoyltransferase 1A): confidence 5, MedlinePlus

Identifier: DOID:0090129
Synonyms: carnitine palmitoyl transferase 1A deficiency; carnitine palmitoyl transferase 1 deficiency; carnitine palmitoyltransferase 1 deficiency; Carnitine Palmitoyltransferase IA Deficiency; carnitine palmitoyl transferase IA deficiency; CARNITINE PALMITOYLTRANSFERASE TYPE I DEFICIENCY
Parent terms: is a lipid metabolism disorder; is a hypoglycemia
